Organism: Homo sapiens
Source: DSigDB
Evidence: text mining of abstracts

Genes named with it (18):
- POLA1 (DNA polymerase alpha 1, catalytic subunit): PMID 22348157, 20624532, 21234239, 23864741, 22848766, 22949759
- GPX1 (glutathione peroxidase 1): PMID 22908809, 21619508, 23455942, 21755238, 21762692
- IL2 (interleukin 2): PMID 21755238, 23045617, 23272112, 24497955, 24810615, 21538000
- OPTN (optineurin): PMID 24161760, 24632044, 23045617, 21659614, 24810615, 20848085
- IL5 (interleukin 5): PMID 23556029, 21212199, 24147175, 23045617, 21888656, 24767421
- MMP2 (matrix metallopeptidase 2): PMID 21762203, 21762203, 22236605, 22236605, 21762692, 23829789
- RHO (rhodopsin): PMID 20181834, 20176400, 20538657, 22042014, 20802311, 23722720
- TNF (tumor necrosis factor): PMID 20560767, 23954698, 21755238, 22164494, 24165185, 20848085
- ALB (albumin): PMID 23313322, 24271043, 21254932, 21947519, 22278738, 23710083
- IL4 (interleukin 4): PMID 25065208, 22342904, 23145202, 23401741, 20944985, 22773008
- CD8A (CD8 subunit alpha): PMID 23849678, 22529945, 23401741, 22926562, 24675895
- IL10 (interleukin 10): PMID 21573157, 21212199, 21829367, 23145202, 24147175, 23401741
- IFNG (interferon gamma): PMID 25065208, 20440624, 22342904, 23298540, 20188260, 19941988
- CDT1 (chromatin licensing and DNA replication factor 1): PMID 23474413, 22163059, 20470831, 20470831, 19726755, 20513441
- SLC7A1 (solute carrier family 7 member 1): PMID 22940014, 22270862, 24199475, 21755238, 25027521
- CYREN (cell cycle regulator of NHEJ): PMID 24130089, 21351559, 20406603, 22818881, 23911107, 22652116
- TRAM1 (translocation associated membrane protein 1): PMID 23247256, 21619508, 22536349, 24393504, 22384025, 20659890
- IL13 (interleukin 13): PMID 21212199, 21888656, 21659614, 24767421, 21629648, 21176950

Compound: praziquantel
